protein phosphatase binding
Xenopus tropicalis, Gene Ontology annotations

Binding to a protein phosphatase.

Identifier: GO:0019903
Parent terms: is a phosphatase binding
Child terms with annotated genes: protein phosphatase 1 binding (12); protein phosphatase 2A binding (4)
Aspect: molecular function
Evidence codes: IBA biological aspect of ancestor; IEA electronic annotation

Genes annotated directly (2):
- mtmr3 (myotubularin related protein 3): enables, IEA; IBA
- mtmr4 (myotubularin related protein 4): enables, IEA; IBA

Genes annotated directly: enables, IEA (4):
ppp6r3, ppp6r1, ppp1r3c, ppp6r2

Genes annotated directly: enables, IBA (9):
- jup (junction plakoglobin)
- cd22 (CD22 molecule)
- mtmr9 (myotubularin related protein 9)
- ctnnb1 (catenin beta 1)
- LOC100216114
- styxl1 (serine/threonine/tyrosine interacting-like 1)
- myo16 (myosin XVI)
- cdh5 (cadherin 5)
- XB5960519 (uncharacterized XB5960519)

Further genes annotated to more specific terms (15):
ppp1r3a, ppp1r10, ppp1r3g, ppp1r3b, ppp1r3e, ppp1r3c.2, ensa, ppp1r3d, ppp1r11, arpp19, LOC100486900, ankle2, mastl, phactr4, sh3rf2
